Relations of Homo sapiens P2RX3 in curated interaction databases, through Pathway Commons

P2RX3 interacts with AKT1 (BIND) [PMID 15767262]; CDK5R2 (BIND) [PMID 15767262]; COPS5 (BIND) [PMID 15604093]; HNF4A (BIND) [PMID 14982928, 15604093]; MEPCE (BioGRID) [PMID 29845934]; NCOA1 (BIND) [PMID 14982928]; NCOA6 (BIND) [PMID 15604093]; NPPA (BIND) [PMID 15604093]; NR0B2 (BIND) [PMID 15604093]; NRIP1 (BIND) [PMID 15604093]; P2RX2 (HPRD) [PMID 7566120]; PNRC1 (BIND) [PMID 15604093]; PNRC2 (BIND) [PMID 15604093]; PROX1 (BIND) [PMID 15604093]; RB1 (BIND) [PMID 15767262]; RHOG (BIND) [PMID 15767262]; SERPINA1 (BIND) [PMID 15767262]; UBE2I (BIND) [PMID 15604093].